Organism: Homo sapiens
Source: Enrichr library PheWeb 2019
Set type: genes mapped to variants associated with a trait
Resource: http://pheweb.sph.umich.edu/

Genes (18):
- ADGRG7 (adhesion G protein-coupled receptor G7)
- CCDC179 (coiled-coil domain containing 179)
- COXFA4 (cytochrome c oxidase associated subunit FA4)
- CYRIA (CYFIP related Rac1 interactor A)
- DNAH9 (dynein axonemal heavy chain 9)
- DPPA2 (developmental pluripotency associated 2)
- IFT43 (intraflagellar transport 43)
- IKZF2 (IKAROS family zinc finger 2)
- INPP4B (inositol polyphosphate-4-phosphatase type II B)
- JARID2 (jumonji and AT-rich interaction domain containing 2)
- KCNMB2 (potassium calcium-activated channel subfamily M regulatory beta subunit 2)
- MAT2B (methionine adenosyltransferase 2 non-catalytic beta subunit)
- NUDT10 (nudix hydrolase 10)
- OSR1 (odd-skipped related transcription factor 1)
- PLA2G4A (phospholipase A2 group IVA)
- STK32A (serine/threonine kinase 32A)
- TENM2 (teneurin transmembrane protein 2)
- TMEM45A (transmembrane protein 45A)

Set: Reflux esophagitis
